Organism: Homo sapiens
Source: Rat Genome Database disease ontology annotations
Evidence codes: IAGP association of genotype and phenotype

Genes annotated directly (1):
- GPI (glucose-6-phosphate isomerase): IAGP from ClinVar; IAGP from OMIM; IAGP from ClinVar PMID:10916680; 5 more

Disease: congenital nonspherocytic hemolytic anemia 4
A congenital nonspherocytic hemolytic anemia that has material basis in homozygous or compound heterozygous mutation in the PHI gene (GPI) on chromosome 19q13.
Identifier: DOID:0051005
Synonyms: CNSHA4; DISORDER OF GLYCOLYSIS; GPI-RELATED CONDITION; HEMOLYTIC ANEMIA DUE TO GLUCOPHOSPHATE ISOMERASE DEFICIENCY; Nonspherocytic Hemolytic Anemia due to Glucose Phosphate Isomerase Deficiency
Parent terms: is a autosomal recessive disease; is a congenital nonspherocytic hemolytic anemia; is a inherited metabolic disorder
